Set: level of transgene expression variant WBPhenotype:0000962
Species: Caenorhabditis elegans
Database: WormEnrichr library RNAi Phenotypes WormBase 2018
Set type: genes associated with a phenotype

Genes (20):
cdk-1, cyb-3, din-1, gck-3, hbl-1, ire-1, isw-1, lin-41, lin-42, mecr-1, nsy-1, pmk-1, pop-1, sbp-1, sek-1, tir-1, vab-3, W09H1.4, wnk-1, xbp-1
